Organism: Homo sapiens
Source: ChEA3 tissue library, muscle
Content: genes co-expressed with the factor in samples of this tissue

Co-expressed genes (300):
SESN1, C1orf21, SATB1, PKIA, TAPT1, USP25, FXR1, PPM1A, ZNF25, KPNA3, ZNF41, UBE2G1, ZYG11B, CIPC, LRRC2, SOS2, EPM2A, KIAA0408, NAA30, CUL5, MTMR10, BOLL, RCOR3, CPEB3, HSDL2,
PPP2R3A, KPNA4, CUL4A, LMOD3, ANKRD40, TXLNB, CAB39, KAT2B, WWP1, MYOT, OSBPL11, ZFYVE9, AGL, ASB8, DPP8, PRKCQ, GHR, TMLHE, THRB, CLIC5, PHTF2, CUL3, SLC7A2, OSBPL1A, FBXL17,
ART3, NRG4, ZBTB44, BCL2, DDX59, GPD1L, EIF4E3, MYBPC1, AMPD1, AQP4, PYGM, DCAF6, RPS6KA3, CLPX, LMOD2, FBXO34, NR1D2, DTNA, KBTBD12, CNBP, UBE2D1, MPP7, APPL1, LRRC39, MYOZ1,
NXPE3, JPH1, UBR3, PHKB, ASB15, KLHL31, BTBD1, TRDN, PHKA1, CD38, PPP3CB, PYGO1, SLAIN2, TCAIM, DIS3L, GUF1, COQ7, NIPSNAP2, USP38, SLC49A4, ASB14, YIPF7, PPP1R3A, CASQ1, PPP1R3C,
RPL3L, PPP6C, SIX4, SMCO1, PGM1, USP13, HJV, ASB4, RAF1, RNF144B, NRDC, VAPB, FAN1, FBXO40, FEM1A, SLC25A12, TBC1D4, SIX1, TRMT1L, AKAP19, SGCG, PAIP2B, NDUFS1, RHOBTB1, RRAGD,
ATP1A2, CFL2, CLCN4, ASB11, ACAT1, XK, UBE2D4, ETFDH, AR, CEP85, VWA8, SAR1B, TBX15, RABEP1, GID4, SUCLG2, MYPN, ANKRD23, ANKRD46, MTUS1, BKGD, LSMEM1, PCBD2, LYRM7, CCDC43,
ANKRD39, PTPN3, PFKFB1, FOXN3, C22orf39, ARHGEF6, CEP68, ZFP3, SETD3, DCAF8, SRRD, PPM1B, EXOC6, TOB1, DYM, LGALSL, RNF146, CACNA1S, RPP14, HSF2, DEPTOR, SFMBT1, PRKAR2A, TMEM38A, NR3C2,
RBFOX1, VSIG10, CAMK2G, KCNS3, PLCL1, ALDH5A1, FSD2, CCSER2, DTWD2, PRKN, FAM220A, FBXO3, GCFC2, TMCC1, COQ8A, EGLN1, LONRF1, ENAM, NAA50, SMARCA2, GKAP1, CACNA2D3, MYOM2, TMOD4, RORC,
PPP1CB, ITGB6, ACADL, PRKAB2, RAB10, MYLIP, TSPYL1, ADHFE1, IDE, TXNL1, AC013461.1, FOXJ3, FAM47E-STBD1, RPUSD4, LRPPRC, STAU2, MSS51, KLHL27, FYCO1, KIF1B, CLASP2, NDUFAF6, PHKG1, ANO5, CAMK2A,
NIPSNAP3B, NNT, PEBP4, POPDC3, ZBTB18, CMBL, TARS3, SYNJ2BP, FAM185A, DUSP3, APOBEC2, MED14, CUL2, OXR1, NMNAT3, GFM1, DUSP28, MYOZ3, PDHX, ENPP4, FHL1, KBTBD2, HLF, AKTIP, USO1,
TMEM233, MID2, DCUN1D2, PFKM, UBE2QL1, PPP3CC, RMP64, CAP2, BICRAL, MRPS30, ENO3, PIP4K2B, KANSL3, ZNF181, COX10, KLHL8, SLC9A2, C10orf71, KCMF1, NEU3, PCMTD1, KLF9, LONRF2, CUTC, SRL,
SLN, PPP1R3B, DNAJC16, STAT5B, NUDT19, GNAL, PDLIM3, FAF1, ZNF252P, PPARA, TSPAN7, MYL1, PPDPFL, GPHN, VDAC3, SLC25A4, THAP9, EZH1, PHYH, UCP3, ATP2A1, AGMAT, MYLK2, TADA2B, AHCYL2

Transcription factor: VEZF1 (vascular endothelial zinc finger 1)
